Relations of Homo sapiens DDX6 in MSigDB transcription factor motif sets, through Pathway Commons

DDX6 has its expression controlled by E4F1; EGR1; EGR2; EGR3; FOXA1; FOXO4; IL10; LHX3; MAZ; MEIS1; PBX1; SOX5; SOX9; SP1; SREBF1; SRY; TGIF1; VSX1; YY1.